Organism: Homo sapiens
Source: Enrichr library lncHUB lncRNA Co-Expression
Set type: genes whose expression correlates most with the named gene across public RNA-seq samples
Resource: https://amp.pharm.mssm.edu/lnchub/

Genes (100):
PBOV1, TMEM161B, DNAH11, USP45, UBN2, NFAT5, BRAF, LRP2BP, RNPC3, VPS13B, ATM, CC2D2B, TAS2R13, ZNF493, C5orf63, MON2, HYCC2, SNX13, SPDYE1, ZBTB20, WDR74, EXPH5, CFAP54, OR10AD1, KRABD5,
SMAD2, CNOT6L, ZNF483, ANKRD61, SPDYE5, BCLAF3, CPLANE1, MAP3K2, CDC42BPA, KIAA0825, CHD2, ANKRD36B, C11orf65, VPS13C, ANKRD36, NEBL, VMP1, OR1L6, ZC3H6, SPATA31G1, TVP23C, GCNT7, TAS2R46, OR2D3, MBD5,
SYNE1, ZDHHC21, NOTCH2NLA, BLTP1, SPMIP2, ROS1, DNAJB14, BRWD1, ERBIN, ATXN1, NHLRC2, ZNF484, IL5, RO60, SREK1, HYCC1, TAS2R30, RPS6KA3, POU5F2, SLFN12L, GPR52, SLC9C1, CFLAR, ZBTB37, CCDC7,
VPS13A, ZNF451, PTAR1, PHC3, ANKRD36C, CHD9, GLIPR1L1, ZNF117, PARP14, SPATA6L, N4BP2L2, RC3H1, GPR82, SFT2D2, ZNF460, TAS2R19, RASA2, OCLM, HAPSTR1, GDAP2, CCDC144A, CD226, AHR, ANKAR, INO80D

Gene set: ADGRF5-AS1
